# arachidonic acid epoxygenase activity (GO:0008392)

Organism: Homo sapiens
Source: miEAA, GO Annotations indirect mature

microRNAs (114):
hsa-let-7b-5p, hsa-let-7e-5p, hsa-miR-103a-3p, hsa-miR-107, hsa-miR-10b-3p, hsa-miR-1178-3p, hsa-miR-1224-3p, hsa-miR-1247-5p, hsa-miR-1270, hsa-miR-128-3p, hsa-miR-1293, hsa-miR-130b-3p, hsa-miR-132-3p, hsa-miR-141-5p, hsa-miR-143-3p, hsa-miR-145-5p, hsa-miR-1470, hsa-miR-147a, hsa-miR-188-5p, hsa-miR-20a-3p, hsa-miR-211-3p, hsa-miR-25-3p, hsa-miR-26b-5p, hsa-miR-29a-3p, hsa-miR-3127-5p,
hsa-miR-3154, hsa-miR-3157-3p, hsa-miR-3180-5p, hsa-miR-3185, hsa-miR-32-5p, hsa-miR-335-5p, hsa-miR-363-3p, hsa-miR-363-5p, hsa-miR-3665, hsa-miR-367-3p, hsa-miR-3679-3p, hsa-miR-3689d, hsa-miR-3692-3p, hsa-miR-377-5p, hsa-miR-3912-5p, hsa-miR-4270, hsa-miR-4287, hsa-miR-4325, hsa-miR-4441, hsa-miR-4483, hsa-miR-4514, hsa-miR-4537, hsa-miR-455-3p, hsa-miR-4651, hsa-miR-4667-3p,
hsa-miR-4683, hsa-miR-4685-3p, hsa-miR-4690-5p, hsa-miR-4692, hsa-miR-4707-5p, hsa-miR-4736, hsa-miR-4747-5p, hsa-miR-4772-3p, hsa-miR-4781-3p, hsa-miR-4787-5p, hsa-miR-488-3p, hsa-miR-488-5p, hsa-miR-498-5p, hsa-miR-506-5p, hsa-miR-5088-3p, hsa-miR-5186, hsa-miR-5193, hsa-miR-5195-3p, hsa-miR-5196-5p, hsa-miR-541-3p, hsa-miR-5587-3p, hsa-miR-587, hsa-miR-608, hsa-miR-6086, hsa-miR-6134,
hsa-miR-620, hsa-miR-6499-3p, hsa-miR-6516-5p, hsa-miR-654-5p, hsa-miR-660-3p, hsa-miR-665, hsa-miR-6745, hsa-miR-6748-5p, hsa-miR-6749-5p, hsa-miR-6752-5p, hsa-miR-6754-5p, hsa-miR-6756-5p, hsa-miR-6757-5p, hsa-miR-6763-3p, hsa-miR-6766-5p, hsa-miR-6769a-5p, hsa-miR-6769b-5p, hsa-miR-6780b-3p, hsa-miR-6800-3p, hsa-miR-6808-5p, hsa-miR-6842-5p, hsa-miR-6851-5p, hsa-miR-6866-3p, hsa-miR-6867-3p, hsa-miR-6880-5p,
hsa-miR-6886-3p, hsa-miR-6893-5p, hsa-miR-7110-5p, hsa-miR-7113-3p, hsa-miR-7515, hsa-miR-767-5p, hsa-miR-7703, hsa-miR-7847-3p, hsa-miR-874-3p, hsa-miR-92a-3p, hsa-miR-92b-3p, hsa-miR-938, hsa-miR-940, hsa-miR-9500
